Organism: Mus musculus
Source: miEAA, miRTarBase mature

microRNAs (17):
- mmu-miR-1187
- mmu-miR-181a-5p
- mmu-miR-1843a-3p
- mmu-miR-3089-3p
- mmu-miR-3097-3p
- mmu-miR-329-3p
- mmu-miR-362-3p
- mmu-miR-466a-5p
- mmu-miR-466d-5p
- mmu-miR-466e-5p
- mmu-miR-466i-5p
- mmu-miR-466k
- mmu-miR-466l-5p
- mmu-miR-466p-5p
- mmu-miR-680
- mmu-miR-717
- mmu-miR-804

microRNA set: Slc17a5
